Organism: Rattus norvegicus
Source: miEAA, KEGG mature

microRNAs (6):
rno-miR-138-5p, rno-miR-140-5p, rno-miR-200a-3p, rno-miR-34a-5p, rno-miR-93-5p, rno-miR-9a-5p

microRNA set: Nicotinate and nicotinamide metabolism
